Organism: Homo sapiens
Source: Harmonizome dataset HMDB Metabolites of Enzymes
Set type: metabolite
Association: protein-metabolite associations by manual literature curation
Measurement: association by literature curation

Genes (34):
APOA1, APOA4, APOA5, APOB, APOC3, APOE, CD36, CEL, CES1, CETP, CPT1A, CPT1B, CPT2, DGAT1, DGAT2, LIPA, LIPC, LIPE, LIPF, LIPG, LPL, MGLL, MOGAT1, MOGAT2, MOGAT3,
MTTP, P4HB, PLB1, PNLIP, PNLIPRP1, PNLIPRP2, PNPLA3, PNPLA4, SLC27A1

Gene set: TG(22:2(13Z,16Z)/20:5(5Z,8Z,11Z,14Z,17Z)/22:6(4Z,7Z,10Z,13Z,16Z,19Z))
Link: http://www.hmdb.ca/metabolites/HMDB54609
